microRNA: gga-miR-103-2-5p
Species: Gallus gallus
Database: miRDB v6.0
Method: targets predicted by MirTarget, scored from 50 to 100; a score above 80 is most likely real

Predicted targets, score 80 to 90 (72):
RBM47, EGLN1, HN1, MKRN4P, GFM2, RNF114, ZMYND11, HECW1, CHST9, MAP4K5, NDRG1, MYO10L, CCDC173, EEF1AKMT1, LPP, SEPTIN6, TSNARE1, PPIB, CSDE1, CIB2, NAXD, NEDD9, TAF12, FAM162B, IPO5,
ABHD4, SLIT2, SON, SLC23A2, PRRC1, TRPM5, RHEB, FAM179B, NELFA, INPP5E, PARP8, SP8, FAM149B1, ACSS1A, RIC1, GTF2A2, KCNS2, ANKRD33B, WDFY2, LIN7A, METTL14, SIM2, ILDR2, PPP1R2, RGS7BP,
PELO, ARNTL2, HTATSF1, DRCC1, SLC9A2, STXBP4, TENM1, CASKIN1, TAF3, IPCEF1, CBLN1, TMEM255A, MBNL2, DEGS1, GALNT6, ETNK1, MPP1, SIIL, METAP1D, KCNA4, ADAMTS20, AGO3

Predicted targets, score 90 to 100 (34):
- ABCG1 (ATP binding cassette subfamily G member 1)
- ADAM22 (ADAM metallopeptidase domain 22)
- APBB2 (amyloid beta precursor protein binding family B member 2)
- ATP12A (ATPase H+/K+ transporting non-gastric alpha2 subunit)
- ATP6V0A4 (ATPase H+ transporting V0 subunit a4)
- BPTF (bromodomain PHD finger transcription factor)
- CAPZA2 (capping actin protein of muscle Z-line alpha subunit 2)
- CDH11 (cadherin 11)
- CDK6 (cyclin dependent kinase 6)
- CIMIP1 (ciliary microtubule inner protein 1)
- DLL1 (delta like canonical Notch ligand 1)
- EPHA7 (EPH receptor A7)
- FERMT2 (fermitin family member 2)
- GABRA4 (gamma-aminobutyric acid type A receptor alpha4 subunit)
- KCND3 (potassium voltage-gated channel subfamily D member 3)
- LOC419409 (Golgi integral membrane protein 4-like)
- LRRC10B (leucine rich repeat containing 10B)
- LRRFIP1 (LRR binding FLII interacting protein 1)
- MAN2A1 (mannosidase alpha class 2A member 1)
- MCTS1 (MCTS1, re-initiation and release factor)
- MYO3B (myosin IIIB)
- NRXN1 (neurexin 1)
- PDE10A (phosphodiesterase 10A)
- PPM1L (protein phosphatase, Mg2+/Mn2+ dependent 1L)
- RNF152 (ring finger protein 152)
- ROCK1 (Rho-associated, coiled-coil containing protein kinase 1)
- SEMA3D (semaphorin 3D)
- SKP2 (S-phase kinase associated protein 2)
- SLC20A2 (solute carrier family 20 member 2)
- SULF1 (sulfatase 1)
- TMED5 (transmembrane p24 trafficking protein 5)
- UBR3 (ubiquitin protein ligase E3 component n-recognin 3 (putative))
- USP45 (ubiquitin specific peptidase 45)
- ZBTB41 (zinc finger and BTB domain containing 41)

Transcript models since retired from RefSeq, score 80 or more (87):
XM_015274431, XM_015291390, XM_015298878, XM_015298933, XM_004936109, XM_015274436, XM_015298876, XM_004936095, XM_015300112, XM_015291438, XM_015277054, XM_015277331, XM_015294455, XM_015281666, XM_015294457, XM_015285456, XM_015280140, XM_004936092, XM_015289873, XM_015298934, XM_015289119, XM_015298162, XM_015287736, XM_015278017, XM_015295837,
XM_015274407, XM_004935554, XM_004936099, XM_015291728, XM_003641244, XM_001234658, XM_015289122, XM_015278020, XM_015281619, XM_015274385, XM_015294125, XM_015298875, XM_015283352, XM_015274440, XM_015291436, XM_015289297, XM_004936106, XM_015278619, XM_015274411, XM_015291440, XM_015274425, XM_015289677, XM_015274443, XM_015281621, XM_414763,
XM_004936096, XM_015295400, XM_015281620, XM_015289772, XM_015289293, XM_015291435, XM_015289123, XM_015275832, XM_015285503, XM_015285458, XM_015285459, XM_015295836, XM_015291439, XM_015278191, XM_015274392, XM_418870, XM_004940362, XM_015274396, XM_004935651, XM_004936094, XM_015277872, XM_015274401, XM_015289295, XM_015298877, XM_015284335,
XM_419890, XM_004936093, XM_015289679, XM_015281617, XM_015289678, XM_015277146, XM_015290534, XM_015286681, XM_015274382, XM_004936108, XM_004940528, XM_015285457
